# REST_A549_hg19_1 (part 2 of 3)

Organism: Homo sapiens
Source: Harmonizome dataset ENCODE Transcription Factor Binding Site Profiles
Set type: transcription factor binding site profile
Association: gene-transcription factor binding site profile associations by binding of transcription factor near transcription start site of gene in cell line
Measurement: transcription factor DNA-binding by ChIP-seq

Genes, continued:
TMEM170A, IARS1, ATP1B1, ZEB1, SHBG, LRRC49, TLCD2, ZNF622, C9orf40, RANBP17, OSGIN2, CDAN1, CYP51A1, ARK2N, TYW5, SNX11, EHHADH, ALK, METTL18, CBX4, TPD52L2, SMURF2, PCTP, UCN, MORC3,
NAT10, NUP160, APLP2, YBX3, ALDH4A1, CDCA2, CORO7-PAM16, VCPIP1, NOXA1, KMT5B, REL, DDX18, SNORA71D, RPPH1, ZMAT4, RPS19BP1, CHUK, ANKIB1, GPX4, FAAP100, PEMT, GPATCH1, FBXL4, FLJ37035, FDPS,
FUBP3, PPA1, DDX11L2, UIMC1, CBLN1, SUMO2, WDR55, PARP16, RSRC2, SYDE2, TNFSF12, DYRK3, AKR7A2, ANKRD50, PACS2, DYNC1I2, NUP205, GLUD1, WDR76, NXPH1, TP53BP2, ICA1L, MBTPS1, FASTKD5, UBE2M,
TRDMT1, NDRG1, RPL38, ANP32B, DDX19A, B9D2, USPL1, FNTA, KMT2E, LOC643339, LRSAM1, SNORA84, GPAM, IFT74, PNN, IFT122, SERPINE1, ALG1, CMC4, PCBD2, RIC1, JUND, BRD3OS, SH3BP5L, YWHAQ,
MIR4651, PARN, NOP14-AS1, TMA7, ZNF346, TMEM92, DRAP1, ZBTB5, ZNF653, KAT7, SPC24, RIF1, STK16, LARS1, GPRASP3, UQCRH, CDCA7, CEP89, COX7B, CACTIN, CTDNEP1, FUNDC1, ADAM9, ADRM1, POLR1F,
IGFBP6, LOC652276, UQCRC2, ANAPC1, CCNL1, CENPM, BMP1, DNER, SLC35G2, OLFM3, SEMA4B, TMEM208, EEPD1, MTG2, RFXANK, LGR5, NLE1, TEX22, APBA3, MACIR, FSTL4, NKAPD1, ETAA1, FAM201A, WDR12,
PIGV, ACSS1, ANKRD37, SF3B4, PLEKHB2, FASN, VEZT, TRERF1, NR1H3, ALDH1A1, HOXC13, MROH6, HSDL2, ZBTB37, EID2, KRR1, ERLIN2, LOC100133315, SPHK2, CMPK1, TGFBI, TMX2, MRTFB, CEP120, ABCC3,
PARD6A, ZRANB2, ATXN2, NEAT1, RELB, PNMA1, RMP64, VKORC1, CCDC83, DNLZ, MIR1257, MRPL34, RECQL, SON, MST1, TOP3A, ASB9, PRKCA, UBE2T, TRAFD1, TRIM59, FANCL, EPC1, ECH1, SLC25A51,
YARS2, TAF1B, SLC25A53, DBT, TMEM60, PKP3, WNK1, AKAP1, PTPRN2, ZNF263, TANGO6, DUSP11, TRMT1, CMIP, STN1, SNORD15A, SPICE1, REXO4, RAP2B, KCTD7, ARHGEF1, PAFAH2, SNORD31, NBAS, RSL24D1,
PTK6, ARID2, FAM234B, UQCRQ, SLC7A11, THOC1, ATIC, CYP2R1, CMTR2, SNX3, JMJD4, CDC123, APH1A, CKLF, SF1, RAE1, BCL2L12, C8orf33, TSPAN31, GPC6, RGS10, PLSCR3, NDUFB5, PTPN11, EPHA10,
TSEN15, PHYHIPL, UBXN4, DCTN5, WASF2, DIABLO, SPAG5-AS1, MAP3K12, MARF1, CDK10, RLF, DNAJC30, NOP10, TMEM69, MAP2K3, WIPI2, GTF2H1, COMMD5, HASPIN, MRPL24, OSTM1, RESP18, MRI1, KLHL17, LAMA5,
MIR4479, PCNX3, MIR760, MIR4756, EIF2S2, MIR124-2, ZNF341, RERE, TBC1D22A, RACK1, APIP, ASF1B, PTPN12, LAMTOR4, MTAP, CNTNAP2, AARSD1, SERPINH1, EFCAB7, ZNF134, MYCBPAP, EPOP, KIFBP, TNFSF9, CRY1,
ORC3, CALU, ODAD3, POLR3G, MIR4515, ELL3, TMEM87A, NFKBIL1, KIF3C, TMEM268, MARS2, NPTN, SULT2B1, ZSWIM7, FBXO24, ERCC6, HIRA, GABRG2, IRX5, HAPLN3, IGHMBP2, ANKMY2, MTREX, MIIP, DOHH,
PTPN23, TNRC18, HNRNPH3, FABP5, KDM4A, CCDC18, GEN1, PPP6R3, MIR3651, H2BC11, FAM161A, NRSN2, JUP, ARHGAP5, TOMM7, PRPF3, PDK1, GPATCH2L, SERPINB9, FAM193B, PDHX, PVT1, ALG6, RPL19, MTIF2,
MAZ, PPDPF, OSER1, AP5Z1, TJP1, HECTD2, PHOSPHO2-KLHL23, ENO3, AMDHD1, MTERF1, RBM42, PRNP, AZIN1, RND3, ZNRF2, SLC47A1, GTPBP8, ROPN1L, KREMEN2, AGPS, JAG1, F2RL1, NPAT, CBX1, ANTKMT,
CAPZB, MEAK7, ECD, METTL23, MRPL42, SPINT2, XKR7, MPV17L2, ZNF638, CARD8-AS1, RAN, MYOF, ROCK2, SNW1, ZBTB7B, CATSPERZ, APOO, MICU3, CEP44, TRAF3, IP6K1, TNFRSF10D, IKBIP, SST, ZNF460,
COX18, PPP1CA, SAFB, TTC4, SELENOH, CIC, SACK1H, NIF3L1, ZNF212, MIR3199-1, ZNF48, EIF2B1, GTF2H3, SLC25A5-AS1, MAP3K14, FGGY, SNORD43, CFL1P1, LHX3, GPN2, UBAP2, LRCH3, ARFGEF2, CASP2, TMEM116,
ZNF524, MRPS16, RCL1, MEIG1, LOC100506023, NDUFS6, ZNF721, MRPL18, ARHGEF26-AS1, CNNM1, CD46, PPIL3, ZC3H10, PPAN, INTS5, ANKLE2, SNX24, ZFP36L2, CNOT9, ARL5A, UBE2Z, TRMT11, MINDY2, RNASEH2A, PIGU,
RPS20, CTBP2, FNIP1, TUSC2, ISY1-RAB43, EIF5, MAVS, RABEP1, TATDN1, ZSCAN32, CNOT1, JADE1, AMZ2P1, PMPCA, TRAF5, H4C5, ZZEF1, EPHB4, ZNF646, LRIT2, TMUB2, IDH3B, ZNF3, C4orf33, KRT33A,
MKNK2, PEDS1, SLC45A4, EXOC7, NCOA5, RHPN1-AS1, REXO1, SNHG9, ZNF621, PHTF2, CTXN2, TBX18, CNOT7, ERCC6L, F11R, BHLHE40, FIGN, NRP2, ZNF669, CIAO3, CCNA2, HNRNPA1L2, SERHL2, COMMD2, C1S,
FBXL17, RTN2, ANXA4, NSA2, GTF3C5, LCN12, ADPRS, LOC389247, ORC6, ABHD2, TOPORS, COMMD3, BAZ1A, DCTN4, ABHD5, USP30, NIM1K, PUS10, LOC100289230, ATRIP, ZCCHC10, ABHD14B, PIGG, THAP7, SAFB2,
RAB11FIP3, RNF141, MRPL50, TSG101, AP2S1, LGALS8-AS1, PRKAG1, BTBD17, SLC25A3, PIGF, CAPZA1, TCAIM, LOC284080, SIRT1, MAPKAPK5, BSX, CD2BP2, ALDH3A1, HMGN1, RPS23, DYRK1A, ATG5, GNG8, ATF4, CREBZF,
ELP5, HNRNPF, AAMP, MRPL48, MAP2K2, CDKN2AIP, MCCC2, ATF1, SYMPK, VTN, CKAP5, TSR3, CDHR2, CKLF-CMTM1, ANXA2, DDB1, XYLT2, GABRD, HSPA4L, DRC4, RPS16, FOXRED2, TCP11L1, SLC2A8, SLC6A5,
FBXO34, ERBIN, KIF21A, BORCS7-ASMT, CCPG1, HAX1, YIF1B, PSMD11, UBE2D1, ASAH2B, POLR1G, DUS3L, PSMA6, TSEN54, TSLIG3C, PTCD1, ZNF605, PIGP, ZDHHC4, DIPK2A, PARP3, U2AF1L4, NAGK, GAK, SMG7-AS1,
VAC14, CLIC4, MED13, MIR3184, ADRA2A, ZNF114, SIL1, PRORSD1P, RNASEK, CPD, PTPN13, LRRC8D, SEZ6L2, PFDN2, OTUD3, SIX1, SMYD2, MIR4754, DYNLT1, GORASP2, ERN1, SETD1B, PSENEN, WDR74, SLF2,
DPYSL2, C3orf80, TLE4, CDC37, NCAPH2, STX8, PPP4R3B, MRPL53, NRF1, STARD10, SNHG15, TESK1, S100A2, CDIPT, GRWD1, NR4A2, LGMN, DCP1B, ADAR, AKAP10, ECPAS, CLIP1, RXFP3, HIF1A, PARP6,
RAD23B, HOOK2, PDIK1L, SNORA7A, DGKE, MAP2K5, IRS2, TIGD1, INSRR, CLCN2, CFAP36, CPPED1, DSCC1, SFR1, SYT7, PGM2L1, ASAH1, NDUFAF6, GTF3C1, NUBP2, CDK5RAP3, RNF113A, SNX29, URM1, DNAAF8,
HNRNPA1P10, RNF138, GFER, OTUD7B, UBE2B, DNM1L, HNRNPLL, DPH3, PSIP1, DOLK, TBC1D32, EIF4E2, TNKS2, RFX5, GTPBP3, LINC00111, PAXIP1, LINC01011, PMEPA1, EMC8, RAF1, MIR3175, MED9, FGF12, MED4,
TENT2, NOTUM, SENP5, MYBBP1A, MRPS10, RSRP1, EAPP, PAFAH1B3, PRPSAP1, TIMELESS, TMEM94, WAPL, MDP1, H2AC21, LRRC41, SLX9, PPM1L, CEP170, MRRF, MFSD11, DDX11, UHRF2, KAT8, GPR39, ZWILCH,
SMARCAL1, ADK, EIF4G3, INTS13, CADM1, C1orf74, AP1M1, CHMP4A, SIX5, MRM1, MRTFA, TEX264, CENPH, CACNA1S, TRIR, APLN, LSM4, JPT1, SRSF2, FBXO16, SPRYD4, MSANTD3, FTSJ3, ZCCHC8, MB,
CNBP, TRIM35, MIR4521, DKFZP434J0226, SNRPC, BAG3, DPYSL5, WAC, GFM1, MBLAC1, KCNK3, BCKDHA, RNF115, RNF41, RAMP2, CD68, PLA2G15, GMEB2, RAB3GAP2, KCNN4, GNA13, ZNF628, DUSP12, WWTR1-AS1, ZNF778,
TTC16, DNAJC25, LINC00467, CYCS, ZNF780B, MAPK8IP1, EMC6, IER5, RSAD1, MTHFSD, CRY2, CYB5B, PITRM1, GNA11, FLVCR1, METTL25B, SOCS7, AAR2, FBXO27, U2SURP, ALG3, LPCAT3, TIMCC, TLE1, GABARAP,
FAM3A, ENTPD4, EXOSC8, PKP4, PCMTD1, FAM89B, G2E3, SLC25A28, C2CD3, SFXN5, GPR19, UBR5, SNRPA1, SPRTN, ACHE, GJC1, BAHCC1, KIAA0753, MIA-RAB4B, POLD3, FOSL2, SLC68A1, H2AC12, LNP1, RNF145,
POLR2A, GPAT4, AHCTF1, CDR2L, DESI1, RNF8, LMAN2, MTF1, GATAD2B, TMEM186, EFEMP2, EPOR, ROBO3, CAMKMT, CUTC, AIMP1, CPSF3, NR2C2, EIF1AX, TUBA1A, PLCB4, ANAPC10, TBCE, SCNN1A, PACRG,
MIR3193, NCAPH, TIMM8A, TEFM, IFT38, TBL3, EIF3A, CDC42EP4, WDR24, NAT9, LRRC28, ZNF787, CCNT2, WDR44, GOLPH3, PPOX, TMEM109, GANAB, DCUN1D5, ZNF487, NTMT1, HSBP1, PPM1E, MSRA, SDCBP,
FNDC8, CCNK, CYBA, ACAN, PPP3CA, MRPL10, EAF1, RSU1, G6PC3, TRMU, ELP2, GPATCH2, MEGF9, DPP10, GHSR, SKOR1, SNAPC4, TRAF3IP2-AS1, POLR3B, HES7, KCNC1, WASHC5, SMAD3, ACOT7, ZNF367,
ZFP41, WDFY3-AS2, AJM1, LOC100294362, POC5, IDH3A, FDXR, SSRP1, SPPL2B, PLEKHA8P1, ST3GAL2, KIF5B, URB2, STARD3, CLEC10A, TMED9, HOOK3, LRRFIP2, ILK, MTHFD1, IL18, SUPT7L, ZER1, AKAP13, DYNLT2,
DNAH1, OGDHL, KLHL15, SIVA1, SACK1D, TMA16, THAP2, ATP6V1C1, ZNF112, HIC1, RPN1, FLRT3, MTHFS, MAP3K8, CDC27, SYNJ2, GOLT1B, AHSA1, RNU4ATAC, GARRE1, PUM3, PFN1, PIP4K2B, NDUFB6, TMSB10,
SPRED2, FARSB, TNFRSF12A, DEDD, ZNF783, RPL21P28, LMNTD2, SETD4, DLX1, BECN1, MIR92B, TTC12, MCPH1, GARIN5A, EPHA2, SERPINA3, IMP3, PLPBP, RNF187, DISP3, UNC13A, NOL7, DCLRE1A, MAN1B1, SCAND2P,
PEDS1-UBE2V1, STARD3NL, P3H4, PHF14, ZNF518A, MIR1915, CARTPT, RUSC2, LOC100287042, MTMR9LP, MEF2D, FAM168B, SDAD1, ZNF251, QSOX2, CHKB-CPT1B, RLIM, SNORD33, POLE, BBS4, EIF3F, NOVA2, THUMPD2, TM4SF4, SLC1A4,
LOC100507373, FITM2, SNHG32, POLR2M, MIR1224, PRLHR, GAN, ANO6, RPL12, OTULIN, SF3A2, SLC35A3, SLC16A1, SLC25A5, RTF1, BARD1, ARPC5, ZWINT, RDH11, TUBA1C, LAGE3, NDUFB8, MARCHF7, ZNF8, ARID4B,
AGO3, RNF32, PRR12, IER3, ZSCAN4, LHFPL4, CDK2AP2, UTP14A, PFN3, HSPD1, MPRIP, YY1AP1, NEK2, GSAP, FEM1B, DNAJC10, SSR4, STC2, TIMM13, GRM1, APBB1, CMAS, POLR2L, ADPRM, UBN1,
FAM204A, LOC440028, ABCB7, DCAF10, ZNF624, SLC10A3, GPBP1, ZW10, SLC35E1, SPPL2A, ZNF18, HEMK1, HILPDA, CLEC11A, KXD1, BLOC1S1, RPS12, AHNAK2, COA4, FADS1, TTC19, FAAP24, MTX1, NME1-NME2, SCAMP5,
PSMD6, ATXN1L, PRR13, PPARGC1B, ENY2, S100A11, S100A6, SYCE2, RPLP1, PCF11, MRPS23, DRG1, DDX5, GFI1B, CRIP1, MICU2, TRIM25, TMEM105, VCL, MAP2K1, ING1, SEPHS2, GDF9, VIPAS39, MIR4707,
SCAMP1, DRAM1, TBCCD1, SREK1, BCAP29, TNFRSF10B, COPS9, ZNF446, LMNA, POMT2, TOMM40, CIAO2A, DCP2, C1RL-AS1, LMAN1, ITSN2, SMG9, PATZ1, ZFAND2B, BRF2, ZNF503, SLC25A4, ULBP3, CCDC25, NAPA,
NDOR1, AP3S2, KIAA0825, BARHL1, EML2, RPL31, FMN2, PAQR5, KLHL5, CYP26A1, ALKBH2, NUCB2, AIFM1, CASP8, E4F1, RAD23A, PPIL1, CHRAC1, MYADM, UBTD1, H4C3, GOLGA7B, RAB5IF, ZNF674, ADGRG6,
TMEM214, SNORD28, PLS3, MXI1, DDI1, TEX14, UNK, KDM3B, BANP, ADAMTSL2, VAMP4, C12orf60, SUPT4H1, LDAH, DDOST, MIR1469, CAPN15, PNO1, MVD, GLS, HMG20B, CENPA, ENDOG, RTEL1-TNFRSF6B, STMN3,
KHK, GPR137, ZNF566, SLC7A5P1, UBXN8, SOCS4, PRKCE, ZNRD2, NKAPP1, PCBP1-AS1, RBM12B-AS1, RNPS1, DCAF16, POLR2K, PBDC1, ZNF672, IGFLR1, H2AC20, MIR3944, ALKBH1, GALR2, PTAR1, MACROD1, UBA2, MAGOHB,
NMRAL1, TTC21A, MIR3615, SART3, CASC2, DPF1, YEATS4, SPOUT1, DYNLRB1, LRWD1, MTFR1L, STEAP1, HNRNPUL2, EPRS1, CCNE1, DIP2B, NOP53, RB1CC1, OTUD6B, CLASP1, ATP6V0D1, RHBDD1, RPL11, ZNF589, MIR3124,
BRMS1L, MTBP, FUBP1, MXD1, MIR181A2HG, GSR, TMEM68, MYPOP, SHPK, SLX4, PDIA3, GMPS, POLR1E, PIWIL2, LENG1, NAF1, SLC25A24, SLC25A37, USF1, ZNF23, NECAP2, LRBA, SYNJ1, ST3GAL1, METTL13,
VPS53, CCAR2, IK, ZNF282, AK7, SRC, TRAK2, STK36, MBD6, TRIM7, GPBP1L1, SPECC1L, PCBP2, VAMP1, DUS4L, GOLGB1, UHMK1, NAP1L1, MIB2, IPPK, NACC1, HMGB1, LRP11, C11orf65, CEMIP,
MED25, BFAR, YDJC, RPRD2, MXD3, MSL1, FGF18, ING5, POGZ, NOL4L, TMX1, CEBPZ, COPS4, RNF34, SNORD46, REPIN1, RAD9A, DHX40, KCNK12, SNRPF, TMEM222, PPP1R12C, SHMT1, KCTD5, CAPZA2,
PHKA2, NVL, HAVCR1, IFT46, POU6F1, TASOR, SF3B2, SNRNP27, SNX22, CCND3, RAB11FIP1, MIR365A, CACNA1G, FAM162A, RECQL5, TUBGCP3, RNF207, NUP37, CLTA, WDR1, PPP1R14B, NCOA6, ASB1, UTP6, C7orf25,
SF3A3, UNC5B, SP9, FBXL9P, ZNF527, ERLN, DNAJC11, CTSF, MIR193A, EIF2B5, NGRN, ALYREF, TCHP, EBNA1BP2, CABLES2, EXOC4, FLAD1, MAMSTR, MIR22HG, FADD, MED8, RPL10, MRPS12, SPATS2, MRPL47,
C3orf18, ATP5MJ, KRT7, H2BC3, SELENOK, KIF9, LOC100507501, H3C1, DDX21, AFAP1, RFX1, UBA3, AGAP3, PLS1, SMPD3, USP3, BRMS1, PBLD, SCO1, ZNF500, XRCC4, KCNC3, ATF7IP, SHKBP1, TRIM23,
TELO2, SAP18, RBM27, VMA12, TRAPPC8, GALM, KLHL8, CENPL, DDX41, TP53I13, EID3, TBCB, MGME1, PGS1, SPOP, GTF3C2, PLA2G4C, FOS, NUDT3, SPTBN1, UFL1, DHX57, IPO13, DENND1A, TIMM17A,
HAS2, NECAP1, SNORD61, TAS1R1, REEP3, SLC26A10P, LOC100130987, TTC8, BTG1, ATF2, ATR, MYNN, IRF2BP1, ITFG1, USP1, QSOX1, CCT2, SLC25A6, FAM78B, MCRS1, PIGH, NASP, TCTN2, SEC62, EEF2,
PTPMT1, EXOSC5, KNTC1, CEP55, HNRNPH2, NARF, TYSND1, CPNE9, GPAA1, MRPS35, ANP32E, PSMB3, NUDT1, TRIM56, CUL5, C3orf52, TOR4A, EIF2S1, GRIN2D, CTDSP1, ZNF143, PRKRIP1, VPS26A, PSMC1, GJA10,
CEP76, THAP9, RBAK-RBAKDN, SNORD49B, HCG18, OIP5, GBA1LP, ZNF740, NOCT, ZC3HAV1, ZNRF3, INPP5E, SLC66A1, RPS6KA5, VPS45, ZMYND19, WTAP, PMM2, HSF2BP, SERAC1, HSPA8, RPS15A, TSGA10, GOPC, PSMC3IP,
WBP4, TRNP1, STAG3L2, ZNF273, ERI2, CNTROB, TMEM256, CIAO2B, MAIP1, FNTB, FBXW4, TIMM8B, PPP1R9A, RASSF10, MKRN1, ZC3H8, LAMB3, LHX1, ERCC4, MIR3687-1, C19orf25, VPS8, SNORA24, ORC2, NECTIN2,
GSTCD, ATP8A1, SAR1A, SNX30, RANBP6, MRPL3, IQCB1, ACLY, RBM33, DUSP3, POMP, NEU1, PDLIM1, FERMT2, GIT2, RPL35, FAABTP, ACAD10, LOC100130093, EMC4, TMEM138, TMEM41B, COQ8A, ERCC6L2-AS1, PRIMPOL,
TSN, GRIN1, TPM1, RBX1, PRMT7, TFB2M, NDUFAF1, TAGLN2, ZNF302, BRI3BP, FAM220A, ERBB2, RPS28, PAFAH1B1, CACNG4, MIR762, HNRNPD, RAB3GAP1, TSNAXIP1, HAUS2, TAOK1, COP1, HIVEP2, PTER, ARL6IP1,
SMC6, VRK2, MOGS, NXT2, DCAF8, SPG21, SHC1, TYW2, RNF43, GNG3, ABT1, FANCD2, SYNGAP1, NOC2L, PPM1N, RPL27A, EEF1AKMT3, SCARF1, CENPI, RPL23A, RBL1, DDX50, FAM219B, ALG13, UQCC2,
SYNRG, ZMYND12, ATP6V1G1, AEBP2, SQLE, P4HA1, SCRN1, CFAP20DC, RHCG, GCNT2, MTFP1, ODC1, C10orf88, GATAD1, SRPK1, DNAJA1, CAVIN1, EDC4, METAP1D, CINP, RAD17, LOC728613, TFCP2, MRM2, MAGOH,
STK17A, QTGAL, TUBG1, CDC42EP2, PPRC1, STAG1, SMURF1, UCHL1, DNAJC7, PLEKHG2, TMEM106A, COPS7B, SYN1, SYNDIG1L, RNF10, TCF25, CYP2B6, ISCA1, PRMT8, SLC39A3, HEATR3, RAB40C, PHLDA1, DNTTIP2, FERRY3,
LARP4, UBE2D2, GRIN3A, FRAT2, PRMT1, CASD1, DNAAF5, H4C13, LPCAT4, EXOG, PXYLP1, CYP46A1, RBM22, NHP2, CYP20A1, USP43, NTRK1, SNORA17A, CERT1, SPECC1, ACTR2, ITGA3, DICER1-AS1, PIK3R1, GLIPR1L2,
RAD51L3-RFFL, TRIM4, PMVK, WDR89, TBC1D17, SLC15A4, ZNF530, MIR1908, DUSP10, UTP3, KIAA1143, TDG, PREPL, WBP2NL, XPNPEP1, BSDC1, WRNIP1, LOC100130880, SIAH2, CSNK2A1, CASTOR1, RICTOR, DDX49, UNC50, TSC2,
MIR4795, ZKSCAN1, CPSF4, ATOH7, SLC38A7, SUZ12P1, RHBDL3, VPS54, RSRC1, NUDCD2, SMIM12, ST8SIA3, PEX13, KEAP1, RNPEP, TM2D3, RASSF3, PSMD3, LOC646862, EBF1, MIR4749, PRKRA, DKKL1, ZNF594, C18ORF21,
PHF1, NDUFS5, NCBP3, ATXN2L, KLHL11, RHBDD3, HNF1A, HSPB1, LOC374443, ZZZ3, FBXW8, ANKRD52, RPP40, CPTP, MBTD1, LONRF3, APRT, ALDH9A1, ATP6V0E1, RPLP2, EPB41L4A-AS1, UBQLN1, TCAF1, ACAT2, ECE2,
C17orf75, RITA1, PPM1H, GPHN, ANXA5, KCNG3, MLLT3, BUB1, ZBTB49, KLF7, ZFP1, UNKL, TSFM, NAA50, SECISBP2L, TMEM183A, STX16, SPEN-AS1, SNAPC5, NDUFAF3, SNRNP40, MYH7B, MIR320A, TMEM63A, OTOP2,
ACTN3, HOXB8, QTRT1, LRRC37A3, KMT5A, ANTXR1, NOL10, PFN4, SP4, SAV1, ATG9A, HADHB, TAX1BP3, H3P6, MIGA2, ZNF827, ZNF33B, UROS, LINC00862, IRF3, TOR3A, MAPK1, CAD, CFAP69, VSIG10L,
SLC31A1, SNAP25, DUSP4, AKT1S1, PPIA, TSPAN15, SEC24C, SMYD5, HSPB9, RASSF7, RSL1D1, HMGXB3, TBC1D7, ABTB3, ALOXE3, H2BC17, PRKDC, ASPHD1, PITX3, CASP3, RHOD, MIR2861, SNORD55, QARS, NEMF,
FRG1BP, TTLL12, ZNF34, ATAD2B, MTRF1L, RIMKLA, FLCN, ZFP36, PEBP1, THAP8, SRRM4, ELOVL2, ARRB2, BRCC3, INF2, ATG4D, ZNF668, RNLS, HHATL, MON2, UQCC1, ASF1A, B2M, MRPL13, APPL2,
KLF6, CRTC1, TBCC, MTF2, CBFB, ORMDL2, ATG2A, SLC7A14, BPTF, MAP10, SNORD24, WDR35, DBNL, ZNFX1, PRKAA1, SLC30A6, CRIM1, FAM24B, CHTOP, MIR4434, SERP1, SPAG9, SRGAP1, GDF6, DNAJB12,
MEIS3, XPC, CEP192, CISD3, YPEL5, CADPS, TRIM67, HPCAL4, CNP, HEXB, PTP4A1, CEP85, DYNLL1, LIN28A, LCLAT1, CISD1, UCK2, MIR4530, ARL2BP, STX6, MFAP3, MIR153-1, AAMDC, CYSRT1, DDX46,
CPEB2, ZNF142, ZBTB20, EIF3L, ANKRD46, PRP4K, PRTG, HEXIM2, KCNH8, PFAS, ANKRA2, ACIN1, RNF7, NFX1, EDN1, C2orf42, WDR6, CSKMT, NCOR2, NCAPG, ATG16L1, PKM, ATXN7L3B, ZNF688, GAREM2,
UBQLN4, STXBP5L, RPL27, BAD, CKAP2, DDIT3, FKTN, MED20, SNORD88A, MRPS2, ADD2, RPS6KA6, SLC30A5, RPL32, HEXA, SIRAL1, HARBI1, PTGS2, LOC100505622, POC1A, CRADD, GEMIN4, NAP1L4, CALR3, ASPH,
RETSAT, WDR31, STXBP4, HOXB2, HNRNPAB, MAEA, ADNP, DENR, H1-2, NUP62, KCNV1, KIAA0586, NOL3, FOXRED1, ANKRD13C, CDK20, DNAAF2, GYS1, BAG5, FBXO46, CCDC85B, ADGRF3, PFKFB2, HSPA2, ADH5,
RPS21, STARD7, PPWD1, ARV1, HDAC4, SLC39A11, MYL12A, CSE1L, ZNF224, MAPKAPK5-AS1, RANBP10, RILPL1, HSF1, YIF1A, PIGL, LANCL2, MCRIP1, MYO9A, ANKRD13D, PPP1R3E, SLC38A9, TXNL1, DENND4B, MYRF-AS1, PCOLCE2,
CCDC137, DGAT1, DYNC2I2, VIL1, HSPA1L, CCDC34, VTRNA1-3, PIP5KL1, UBE2G1, BICC1, NSUN4, ABTB2, UQCRB, PURB, GMCL1, CENPO, TRIM44, EFNB1, CAMK2D, TAPBPL, NAA40, RAC3, QPCTL, NUDT8, UCP2,
MRNIP, TEPSIN, SLC38A12, PGAP2, AP1G2, MIR3199-2, UBE2V2, PPP1R15B, NRBP1, LAMTOR5, MACROH2A1, AGL, DKK3, HROB, PDAP1, DNAJB1, SGPP1, TRAPPC2, EIF4H, TRIP4, WDR25, ASB13, AKT2, BLMH, LOC730102,
ATP5ME, TIMM44, ENOX2, GK5, SNORD18A, PHRF1, EPC2, PDK2, SCAF11, AFMID, ST20, S100A13, SLC61A1, ATP6V0A1, DNAAF10, MED10, MKLN1, VPS35, LRRC20, HMGN2, TAF3, VCP, RYR1, CIRBP-AS1, CCNJ,
PIAS1, GPATCH3, FEN1, LOC100132215, DBF4B, RRM1, TADA3, HJURP, GOT2, LTN1, XTBD1, RBFA, BTF3, SNORD4B, SPG11, TMEM43, BUD31, MYO18A, ZP3, ELOB, MIR17HG, ZNF92, SNORA67, RBM28, GOT1,
PFDN1, PCGF2, RAB14, ONECUT2, RPS15, CCSAP, PGAM5, CDCA3, CDK9, GANC, SGO1, LOC100132891, ZNF789, SLC25A38, SNORA57, CAPN7, FCF1, VHL, TONSL, RNF149, ZCWPW1, UBALD2, TSPYL1, KCNH4, CCDC171,
ATAD5, HSPA4, HNRNPL, GRM4, HELB, MINDY1, LSM5, ARIH1, DNAJC3, STAT3, PRDX5, DERL2, MATCAP2, IGFBP4, FBXL19-AS1, WSB1, CEP63, HSPA9, TFRC, ADCK5, LOC100131564, MEIS2, SMDT1, ENTPD6, STX16-NPEPL1,
DIDO1, NFE2L2, ZNF226, TSEN34, DNAJC2, SLC50A1, MTERF4, PSAT1, ZNF580, THAP5, TSSK6, FASTKD2, CARF, RBSN, ITGB4, SMC2, RRS1, PLCD3, RNF114, CUL3, RAB33B, C17orf100, BCL3, ELOC, IST1,
IL13RA1, SSBP1, SYF2, C1orf122, TRIM47, EME2, OPA3, TAF9, RUFY2, BDNF-AS, POLR3A, CCDC43, CATSPERD, SCARNA16, LINC00339, HERC1, PGK1, MRPS14, JAK1, CEBPB, GPRC5C, ARAP3, ENAH, ZBTB11, COX4I1,
BCAT2, TATDN3, NRDC, UBP1, MIS12, PLCXD1, MASTL, SGK2, MTHFD2, KDSR, TIMM22, MAN2A1, ATP2A1, STIP1, TNFRSF1A, BRCA1, EEF1AKMT2, HELLS, DBI, VTA1, ARPC1B, GTF2E1, VEGFA, RP2, H2AZ1,
TEX261, ATP1A1-AS1, CENATAC, TMED2, USE1, SEC11C, MAP1LC3B, SNORD12C, OSGEPL1, DHX30, PTGES2, GBA1, GFUS, FOXM1, SF3B3, CHCHD10, XPR1, POLD2, BRAP, PTGR2, WWP1, TCF12, SDHAF3, PTH2, RPS25,
GUCD1, TP53I3, STAG2, RPL17-C18orf32, HBQ1, ANKRD13A, CHAC2, PPP1R21, GTF2B, METTL17, PPP2R5E, MRPS15, MRPL32, ZBTB6, RPL36A-HNRNPH2, ANAPC11, PKN3, PHLDA2, MARCHF6, SLC17A6, ARFGAP2, HYOU1, SNRPE, ZNF181, GSPT1,
TBC1D12, RBM25, KATNBL1, ERBB3, SERF2, ZNF761, BFSP1, PDSS1, SNHG3, UBE2R2, TTC3, MLH3, MISP, CANX, FLNB, TRUB1, CCT6B, LTA4H, LRRC57, GRPEL2, EWSR1, VPS35L, ZNF45, IRF1, SNORD36A,
SNORA14B, SRPRA, TPI1, MIR141, VPS26C, HCN3, PPIL4, ORC5, TEDC2, EDF1, COQ6, FGD6, COX19, CITED4, SBK1, ACTL6A, RPP14, ANKRD39, NUP214, LRP6, POLE3, ZCCHC9, GCC2, MRGBP, SNORD25,
POLDIP3, SCNM1, YIPF4, ZBTB35, SMOX, ELOF1, TUG1, GATA3, POLR2J4, KCTD11, TEAD1, CSAD, MAGI2-AS3, PPP6R1, LTBR, CBX5, PEX16, UNC45A, SMARCD2, PCNX4, ZNF687, HSP90AA1, KMT2A, PPCDC, RNF19B,
CNOT10, ZNF768, TGS1, POLR3D, RARB, CENPS, UQCR10, SRSF4, BAMBI, NKIRAS2, PLEC, UBE2Q2, SLC26A2, C9orf85, SDSL, TUBA4B, PNP, LASP1, ACY1, SOWAHC, PABPC1, UQCC6, CNTFR, MRPS28, GNB1L,
ZC3H7B, IMPDH2, POLD1, TSPYL2, MRPL51, TRAPPC1, HIP1R, CYRIB, HNRNPDL, GOLGA4, UBAC2-AS1, BOD1L1, NBPF15, CPSF7, EPS15L1, ODAD1, PFDN4, POM121C, PRKAB1, RBM4B, R3HCC1, MKKS, TM9SF4, APBB3, TRIM65,
RPAIN, DTYMK, SCFD1, MDN1, ATG101, NDUFAF2, PINX1, PCDH9, CEACAM1, ICE2, SLC25A16, LSM12, DNMT3B, SFSWAP, TRIM8, ZNF473, ATP5MF-PTCD1, ALKBH5, ERCC8, GINS3, SLC35A5, HOXC11, BRIP1, DNAJC27, EFNA5,
ME1, ALKBH3, CPSF2, ERAL1, SOCS1, GAPDH, BBS10, MDM4, IRAG1-AS1, TMEM121, TIMM50, TRMT112, COX14, MAP4K1, JADE2, NDUFS8, IP6K2, TRMT10C, SAMD4B, ZNF620, FBF1, SFN, ING3, GALNS, ARSK,
ZFAND6, SNRPA, ZNF169, LONP1, TSNAX, NR1D1, SSH2, NFE2L1, KLHL20, CAMKV, CPZ, PITPNM1, ARPC3, ABITRAM, CDCA8, RPL37, ANKZF1, FASTKD4, SNORD65, RRP9, RPS29, DDX20, NDE1, DMAC2, CBX8,
LOC100505666, COA5, HLTF, LINC00474, MRPL46, USH1G, LOC648987, AMDHD2, MRPL45, ABCC8, COPZ1, NUDT18, GOLGA1, SLC22A4, H2BC21, CEP95, MIR4664, CNOT8, LRTOMT, ESCO2, IL17F, DAZAP2, ARL13B, PALB2, RIMS2,
NBN, DHTKD1, PCED1A, CDCA7L, ULK2, NANOS1, LOC399815, L3MBTL2, RHOBTB2, LOC100288911, OXSR1, AP4E1, CPSF6, RPL4, LOC256880, DBX1, NAT14, GPR35, IFT22, COPS5, BIRC5, ING4, ZDHHC3, FAM216A, XPO5,
CDC73, PMS2, TEX10, IDI1, FXR1, SPRING1, PLCXD2, DNAJA3, POU4F2, RRAS, DTNB, HTR5A, PGAP6, SYNGR2, TTI1, MIR19B1, ZRANB3, ERH, DNM1, TRMO, FBL, AARS1, LGALS1, ZNF830, CD58,
DNASE1L1, CCDC38, NCDN, ALG11, COX6B1, SEC24A, AARS2, ATG3, FANCM, PMF1-BGLAP, DUSP19, ERF, STRAP, BTBD10, RBBP7, TPCN1, SDHAF2, KRIT1, GUF1, ARID4A, NGDN, LTO1, RRP7A, RPL34, IBTK,
NUDT16L1, MRPL20, PDZD8, POP7, RCC1, HSD17B14, SNRPG, ZNF546, ADM, FLJ13224, GLTP, SNORD36C, SCAP, MORF4L1, CNPY4, LOC100288181, LOC642846, EFCAB6, EPS8, KPNA2, SETD5, TBC1D16, FAHD2A, TMEM91, INO80,
BSN, KCTD2, SCYL3, TOR1AIP1, CDK19, TRAPPC4, AAGAB, CYBC1, BABAM1, USP38, MIR1253, EEF1D, PGLS, ATRAID, TM2D1, RAB26, LUZP1, TNPO1, EFTUD2, GAD2, CRLF3, L2HGDH, TRIM28, TBC1D2, S100PBP,
NUCKS1, MTMR2, RNASEH2B, CCNO, SMAD4, SDC1, UTP25, PTGR1, CDIP1, DHRS11, ALKBH4, BUB3, CES3, CDK4, DAG1, MUL1, C19orf44, G3BP1, YME1L1, SLC11A2, IDE, GCHFR, NRARP, TRPC1, H4C4,
DENND4A, PABIR1, ATAD3A, EFCAB13, CCK, NMBR, CYP24A1, ZNF252P-AS1, FMNL1, DSTYK, NAE1, NMS, RPS4X, MBTPS2, ZNF230, FBXL15, NT5DC2, KCTD9, MRM3, PRIM1, MIEN1, ABCA11P, SMIM19, ZNF180, FAM151B
